Organism: Homo sapiens
Source: miEAA, NPInter precursor

microRNAs (1):
- hsa-mir-191

microRNA set: AL513327.1
